heparanase activity
Mus musculus, Gene Ontology annotations

Catalysis of the endohydrolysis of (1->4)-beta-D-glycosidic bonds of heparan sulfate chains in heparan sulfate proteoglycan.

Identifier: GO:0030305
Parent terms: is a hydrolase activity, hydrolyzing O-glycosyl compounds
Aspect: molecular function
Evidence codes: IDA direct assay; IEA electronic annotation; ISO sequence orthology; ISS sequence or structural similarity

Genes annotated directly (1):
- Hpse (heparanase): contributes to, ISO | enables, IDA (part of heparan sulfate proteoglycan catabolic process) PMID:12460766; IDA (part of heparin proteoglycan metabolic process; part of establishment of endothelial barrier; part of protein transmembrane transport; occurs in extracellular region) PMID:27026367; IEA; ISS; 2 more
